# ERYSOLIN

Organism: Homo sapiens
Source: Probes & Drugs

Targets (4):
- ALDH1A1 (aldehyde dehydrogenase 1 family member A1): biochemical pActivity 4.4
- FFP: biochemical pActivity 4.4
- LMNA (lamin A/C): biochemical pActivity 4.9
- RORC (RAR related orphan receptor C): biochemical pActivity 4.9
